# mitochondrial glycyl-tRNA aminoacylation

Organism: Homo sapiens
Source: Gene Ontology annotations
Aspect: biological process
Evidence codes: IBA biological aspect of ancestor

The process of coupling glycine to glycyl-tRNA in a mitochondrion, catalyzed by glycyl-tRNA synthetase. In tRNA aminoacylation, the amino acid is first activated by linkage to AMP and then transferred to either the 2'- or the 3'-hydroxyl group of the 3'-adenosine residue of the tRNA.

Genes annotated directly (1):
- GARS1 (glycyl-tRNA synthetase 1): involved in, IBA

Identifier: GO:0070150
Parent terms: is a glycyl-tRNA aminoacylation; is a tRNA aminoacylation for mitochondrial protein translation
